Gene list: negative regulation of lipid catabolic process
Species: Homo sapiens
Database: Harmonizome dataset GO Biological Process Annotations 2025
Description: Any process that stops, prevents, or reduces the frequency, rate or extent of the chemical reactions and pathways resulting in the breakdown of lipids. (Gene Ontology, GO_0050995)
Link: http://amigo.geneontology.org/amigo/term/GO:0050995
Set type: biological process
Association: gene-biological process associations from curated gene annotations
Measurement: association by literature curation

Genes (20):
HCAR2, PDE3B, ENDOU, AKT1, SORL1, BSCL2, APOA2, CIDEA, PRKAA1, MFSD2A, PLIN5, APOC1, ALK, APOC3, GPLD1, IL1B, INS, CIDEC, TNF, ADRA2A
